Organism: Homo sapiens
Source: DGIdb

Targets (13):
- ALOX15B (arachidonate 15-lipoxygenase type B): DTC
- APEX1 (apurinic/apyrimidinic endodeoxyribonuclease 1): DTC
- BLM (BLM RecQ like helicase): DTC
- CYP1A1 (cytochrome P450 family 1 subfamily A member 1): NCI
- CYP2D6 (cytochrome P450 family 2 subfamily D member 6 (gene/pseudogene)): NCI
- EHMT2 (euchromatic histone lysine methyltransferase 2): DTC
- HPGD (15-hydroxyprostaglandin dehydrogenase): DTC
- KAT2A (lysine acetyltransferase 2A): DTC
- MAPT (microtubule associated protein tau): DTC
- NFE2L2 (NFE2 like bZIP transcription factor 2): NCI
- POLK (DNA polymerase kappa): DTC
- RECQL (RecQ like helicase): DTC
- THRB (thyroid hormone receptor beta): DTC

Compound: HYPERICIN
